Cell type: Phagocytes, Intestine
Species: Danio rerio
Database: singleCellBase
Subtypes: M1; M2
Papers: Single-cell RNA sequencing reveals size-dependent effects of polystyrene microplastics on immune and secretory cell populations from zebrafish intestines
Tissue: Intestine

Markers, PMID 32092251 (4):
- cxcr3.2 (C-X-C motif chemokine receptor 3, tandem duplicate 2)
- mpeg1.1 (macrophage expressed 1, tandem duplicate 1)
- ncf4 (neutrophil cytosolic factor 4)
- tnfa (tumor necrosis factor a (TNF superfamily, member 2))

Markers, PMID 32092251 (4):
- cxcr3.2 (C-X-C motif chemokine receptor 3, tandem duplicate 2)
- mpeg1.1 (macrophage expressed 1, tandem duplicate 1)
- ncf4 (neutrophil cytosolic factor 4)
- marco (macrophage receptor with collagenous structure)
